# 3-phenylpropionate dioxygenase activity

Organism: Escherichia coli K-12
Source: Gene Ontology annotations
Aspect: molecular function
Evidence codes: IEA electronic annotation; NAS non-traceable author statement

Catalysis of the reaction: 3-phenylpropanoate + NADH + O2 + H+ = 3-(cis-5,6-dihydroxycyclohexa-1,3-dien-1-yl)propanoate + NAD+.

Genes annotated directly: enables, IEA (4):
hcaE, hcaC, hcaD, hcaF

Complexes and other annotated entities (1):
- 3-phenylpropionate/cinnamic acid dioxygenase: enables, NAS PMID:9603882

Identifier: GO:0008695
Parent terms: is a oxidoreductase activity, acting on paired donors, with incorporation or reduction of molecular oxygen, NAD(P)H as one donor, and incorporation of two atoms of oxygen into one donor
